Niemann-Pick Disease, Intermediate, Protracted Neurovisceral
Homo sapiens, Rat Genome Database disease ontology annotations

Identifier: DOID:9004942
Parent terms: is a Niemann-Pick disease type A
Evidence codes: IAGP association of genotype and phenotype

Genes annotated directly (1):
- SMPD1 (sphingomyelin phosphodiesterase 1): IAGP from ClinVar PMID:14681755; IAGP from ClinVar PMID:17360762
